Organism: Homo sapiens
Source: Enrichr library BioPlex 2017
Set type: proteins that physically interact with the named protein or belong to its complex
Resource: http://bioplex.hms.harvard.edu/

Genes (38):
RRS1, RPL10A, SRSF10, SF3B1, ZRANB2, RPS3A, U2SURP, THRAP3, PNN, CLASRP, CLK3, TRA2B, SRSF12, GPATCH11, JMJD6, ZCCHC3, GPATCH8, SCAF11, DAP3, SF3B2, BCLAF1, SCAF1, ACIN1, SRPK2, MRPS9,
SRPK1, U2AF1, RPF2, C1QBP, ZC3H18, CLK2, SRSF1, RNPS1, CASC3, DKC1, CHCHD10, TRA2A, H2AC11

Gene set: U2AF2
